PMC9174458-Table 4.xls-CSvB pVADvB Up 32-Unnamed 2
Homo sapiens, Enrichr library Rummagene signatures

Study: PMC9174458
Set type: gene sets mined from supplementary tables of open-access papers
Resource: https://rummagene.com/

Labelled up (14):
- BTBD18 (BTB domain containing 18)
- LENG8 (leukocyte receptor cluster member 8)
- ARFGAP2 (ARF GTPase activating protein 2)
- ZAR1 (zygote arrest 1)
- METTL23 (methyltransferase 23, arginine)
- TRAPPC2 (trafficking protein particle complex subunit 2)
- ARMCX6 (armadillo repeat containing X-linked 6)
- NKX6-3 (NK6 homeobox 3)
- KBTBD8 (kelch repeat and BTB domain containing 8)
- HOXD1 (homeobox D1)
- CCIN (calicin)
- ACD (ACD shelterin complex subunit and telomerase recruitment factor)
- STARD3 (StAR related lipid transfer domain containing 3)
- GPR75 (G protein-coupled receptor 75)
